# Pcbp2 (poly(rC) binding protein 2)

Organism: Mus musculus
Source: TFLink, small- and large-scale evidence

Targets (1):
- Trp53 (transformation related protein 53)
